Relations of Homo sapiens UBE2T in curated interaction databases, through Pathway Commons

UBE2T interacts with AMFR (IntAct/BioGRID) [PMID 19690564]; ARIH2 (IntAct/BioGRID) [PMID 19549727]; ARL6IP6 (BioGRID) [PMID 33961781]; ATP6V1C1 (BioGRID) [PMID 35831314]; BARD1 (BioGRID) [PMID 33542213]; BRCA1 (BioGRID) [PMID 19887602]; BRD4 (BioGRID) [PMID 32416067, 35987950]; C11orf65 (IntAct/BioGRID) [PMID 26186194, 28514442, 33961781]; CDK2 (BioGRID) [PMID 28162934]; CDK5R1 (IntAct/BioGRID) [PMID 26186194, 28514442, 33961781]; CHEK1 (BioGRID) [PMID 28162934]; COL9A2 (BioGRID) [PMID 35831314]; DEPDC1B (BioGRID) [PMID 34330893]; EWSR1 (BioGRID) [PMID 24999758]; FAAP100 (IntAct/BioGRID) [PMID 28514442]; FANCA (BioGRID) [PMID 33542213]; FANCB (IntAct/BioGRID) [PMID 28514442, 33542213, 33961781]; FANCD2 (BioGRID) [PMID 26046368]; FANCG (BioGRID) [PMID 33542213]; FANCI (BioGRID) [PMID 35703356]; FANCL (IntAct/DIP/BioGRID) [PMID 16916645, 19111657, 21775430, 24389026, 24623813, 25464845 and 9 more]; FGB (IntAct/BioGRID) [PMID 28514442, 33961781]; FSD1 (BioGRID) [PMID 33961781]; GNB2 (IntAct) [PMID 32814053]; GTF2E2 (IntAct/BioGRID) [PMID 28514442, 33961781].
UBE2T interacts with HERC5 (BioGRID) [PMID 35671810]; HSPA1A (BioGRID) [PMID 32687490]; HSPA1B (BioGRID) [PMID 32687490]; HSPA5 (BioGRID) [PMID 32491994]; HSPA7 (BioGRID) [PMID 32687490]; HUWE1 (BioGRID) [PMID 33542213]; KLHL20 (BioGRID) [PMID 33961781]; LNX2 (IntAct/BioGRID) [PMID 19549727]; LRRK2 (IntAct) [PMID 31046837]; MAPT (BioGRID) [PMID 33961781]; MARCHF5 (IntAct/BioGRID) [PMID 19549727]; MBD5 (IntAct/BioGRID) [PMID 26186194, 28514442, 33961781]; MGRN1 (IntAct/BioGRID) [PMID 19549727]; MOK (BioGRID) [PMID 33961781]; OIP5 (IntAct/BioGRID) [PMID 26186194, 28514442, 33961781]; PCGF2 (IntAct/BioGRID) [PMID 19690564]; PRDX2 (BioGRID) [PMID 26344197]; PRKCG (BioGRID) [PMID 28162934]; PRKN (BioGRID) [PMID 24647965, 35987950]; RACK1 (BioGRID) [PMID 26344197]; RDH12 (BioGRID) [PMID 26186194, 33961781]; RNF128 (IntAct/BioGRID) [PMID 19549727]; RNF144B (IntAct/BioGRID) [PMID 19549727]; RNF167 (BioGRID) [PMID 33650289]; RNF31 (BioGRID) [PMID 30017913].
UBE2T interacts with RNF4 (BioGRID) [PMID 19690564]; ROCK1 (BioGRID) [PMID 28162934]; RPL35A (BioGRID) [PMID 33961781]; RPS6KA1 (BioGRID) [PMID 28162934]; SETX (BioGRID) [PMID 33961781]; SLC25A32 (BioGRID) [PMID 26186194, 33961781]; SNRNP27 (IntAct/BioGRID) [PMID 28514442, 33961781]; SNURF (IntAct) [PMID 19690564]; SORBS3 (BioGRID) [PMID 22939629]; SRA1 (BioGRID) [PMID 22939629, 26344197]; TGM1 (BioGRID) [PMID 33961781]; TPT1 (BioGRID) [PMID 28846114]; TRIM27 (IntAct/BioGRID) [PMID 19549727]; UBA1 (IntAct/BioGRID) [PMID 17597759, 25260751, 27425610, 30279270, 31873223]; UBA6 (BioGRID) [PMID 17597759]; UBC (BioGRID) [PMID 16196087, 17550899, 27182664, 34642328]; UBE2M (BioGRID) [PMID 22939629]; UBE2N (IntAct) [PMID 25260751]; UBE2V1 (IntAct) [PMID 25260751]; USP47 (BioGRID) [PMID 33961781]; XRCC5 (BioGRID) [PMID 32491994]; ZNF277 (IntAct/BioGRID) [PMID 26186194, 28514442, 33961781]; ZNF3 (BioGRID) [PMID 33961781]; ZNRF2 (BioGRID) [PMID 32265276].